Organism: Macaca mulatta
Source: Gene Ontology annotations
Aspect: biological process
Evidence codes: IEA electronic annotation

Genes annotated directly (1):
- ADARB1 (adenosine deaminase RNA specific B1): involved in, IEA

Further genes annotated to more specific terms (14):
- APOBEC3H (apolipoprotein B mRNA editing enzyme catalytic subunit 3H)
- APOBEC1 (apolipoprotein B mRNA editing enzyme catalytic subunit 1)
- ADAD1 (adenosine deaminase domain containing 1)
- ADAR (adenosine deaminase RNA specific)
- APOBEC2 (apolipoprotein B mRNA editing enzyme catalytic subunit 2)
- A1CF (APOBEC1 complementation factor)
- RBM47 (RNA binding motif protein 47)
- APOBEC3G (apolipoprotein B mRNA editing enzyme catalytic subunit 3G)
- ADAT2 (adenosine deaminase tRNA specific 2)
- APOBEC3B (apolipoprotein B mRNA editing enzyme catalytic subunit 3B)
- ADAD2 (adenosine deaminase domain containing 2)
- APOBEC3A (apolipoprotein B mRNA editing enzyme catalytic subunit 3A)
- ADARB2 (adenosine deaminase RNA specific B2 (inactive))
- AICDA (activation induced cytidine deaminase)

GO term: base conversion or substitution editing
Any base modification or substitution events that result in alterations in the coding potential or structural properties of RNAs as a result of changes in the base-pairing properties of the modified ribonucleoside(s).
Identifier: GO:0016553
Synonyms: base conversion/substitution editing
Parent terms: is a RNA modification
Child terms with annotated genes: adenosine to inosine editing (6); cytidine to uridine editing (9)
